Organism: Mus musculus
Source: miEAA, miRPathDB GO Biological process mature

microRNAs (8):
mmu-miR-151-5p mmu-miR-1983 mmu-miR-1b-3p mmu-miR-3097-5p mmu-miR-412-3p mmu-miR-471-3p mmu-miR-488-3p mmu-miR-669g

microRNA set: metal ion transport
